Organism: Mus musculus (genes given as human orthologs)
Source: Harmonizome dataset MPO Gene-Phenotype Associations
Set type: phenotype
Association: gene-phenotype associations from phenotyping studies of knockout mice
Measurement: association by various assays depending on phenotype

Genes (137):
- SLC8A1 (solute carrier family 8 member A1)
- IFNG (interferon gamma)
- COL5A3 (collagen type V alpha 3 chain)
- NKX6-1 (NK6 homeobox 1)
- LPIN1 (lipin 1)
- CARTPT (CART prepropeptide)
- CHGB (chromogranin B)
- PCSK2 (proprotein convertase subtilisin/kexin type 2)
- CCDC80 (coiled-coil domain containing 80)
- SNAP25 (synaptosome associated protein 25)
- SPOP (speckle type BTB/POZ protein)
- RAPGEF4 (Rap guanine nucleotide exchange factor 4)
- GHRL (ghrelin and obestatin prepropeptide)
- E2F1 (E2F transcription factor 1)
- OPRM1 (opioid receptor mu 1)
- IRS2 (insulin receptor substrate 2)
- INSM1 (INSM transcriptional repressor 1)
- SERTAD1 (SERTA domain containing 1)
- SOX4 (SRY-box transcription factor 4)
- IRS1 (insulin receptor substrate 1)
- RAPGEF3 (Rap guanine nucleotide exchange factor 3)
- RIPPLY3 (ripply transcriptional repressor 3)
- PFKM (phosphofructokinase, muscle)
- HMGA1 (high mobility group AT-hook 1)
- SEC61A1 (SEC61 translocon subunit alpha 1)
- MAFA (MAF bZIP transcription factor A)
- PRKAA2 (protein kinase AMP-activated catalytic subunit alpha 2)
- MYD88 (MYD88 innate immune signal transduction adaptor)
- STXBP3 (syntaxin binding protein 3)
- GEM (GTP binding protein overexpressed in skeletal muscle)
- RBM4 (RNA binding motif protein 4)
- GAST (gastrin)
- ERO1B (endoplasmic reticulum oxidoreductase 1 beta)
- BGLAP (bone gamma-carboxyglutamate protein)
- SAMD4A (sterile alpha motif domain containing 4A)
- HADH (hydroxyacyl-CoA dehydrogenase)
- WFS1 (wolframin ER transmembrane glycoprotein)
- NKX2-2 (NK2 homeobox 2)
- MNX1 (motor neuron and pancreas homeobox 1)
- RPS6KB1 (ribosomal protein S6 kinase B1)
- GPER1 (G protein-coupled estrogen receptor 1)
- RNF213 (ring finger protein 213)
- DACH1 (dachshund family transcription factor 1)
- SLC9B2 (solute carrier family 9 member B2)
- CDKAL1 (CDKAL1 threonylcarbamoyladenosine tRNA methylthiotransferase)
- TPCN2 (two pore segment channel 2)
- CLOCK (clock circadian regulator)
- DBH (dopamine beta-hydroxylase)
- MIR184 (microRNA 184)
- TLR2 (toll like receptor 2)
- SIRT1 (sirtuin 1)
- GNAO1 (G protein subunit alpha o1)
- FFAR1 (free fatty acid receptor 1)
- MPG (N-methylpurine DNA glycosylase)
- FAM3B (FAM3 metabolism regulating signaling molecule B)
- PASK (PAS domain containing serine/threonine kinase)
- PDX1 (pancreatic and duodenal homeobox 1)
- EIF2AK3 (eukaryotic translation initiation factor 2 alpha kinase 3)
- HIPK3 (homeodomain interacting protein kinase 3)
- PGR (progesterone receptor)
- CADM1 (cell adhesion molecule 1)
- INS (insulin)
- KCNJ11 (potassium inwardly rectifying channel subfamily J member 11)
- EIF2S1 (eukaryotic translation initiation factor 2 subunit alpha)
- GLIS3 (GLIS family zinc finger 3)
- CISD2 (CDGSH iron sulfur domain 2)
- SLC30A8 (solute carrier family 30 member 8)
- SIDT2 (SID1 transmembrane family member 2)
- FEM1B (fem-1 homolog B)
- ANXA7 (annexin A7)
- LEP (leptin)
- KMT2B (lysine methyltransferase 2B)
- PBX1 (PBX homeobox 1)
- CYB5R4 (cytochrome b5 reductase 4)
- MYT1 (myelin transcription factor 1)
- TLR3 (toll like receptor 3)
- RIMS2 (regulating synaptic membrane exocytosis 2)
- ALX3 (ALX homeobox 3)
- INSR (insulin receptor)
- CADPS2 (calcium dependent secretion activator 2)
- ABCC8 (ATP binding cassette subfamily C member 8)
- CACNA1D (calcium voltage-gated channel subunit alpha1 D)
- GPD2 (glycerol-3-phosphate dehydrogenase 2)
- PDE3B (phosphodiesterase 3B)
- RPH3AL (rabphilin 3A like (without C2 domains))
- THRA (thyroid hormone receptor alpha)
- ESR2 (estrogen receptor 2)
- AQP7 (aquaporin 7)
- DPP4 (dipeptidyl peptidase 4)
- BAD (BCL2 associated agonist of cell death)
- ATF4 (activating transcription factor 4)
- KCNB1 (potassium voltage-gated channel subfamily B member 1)
- KL (klotho)
- SYTL1 (synaptotagmin like 1)
- NAMPT (nicotinamide phosphoribosyltransferase)
- PIK3CB (phosphatidylinositol-4,5-bisphosphate 3-kinase catalytic subunit beta)
- AKAP5 (A-kinase anchoring protein 5)
- RARRES2 (retinoic acid receptor responder 2)
- FOXA1 (forkhead box A1)
- BMAL1 (basic helix-loop-helix ARNT like 1)
- SLC2A4 (solute carrier family 2 member 4)
- UNC13A (unc-13 homolog A)
- GJD2 (gap junction protein delta 2)
- RPS6 (ribosomal protein S6)
- IL6 (interleukin 6)
- TCIRG1 (T cell immune regulator 1, ATPase H+ transporting V0 subunit a3)
- STAT4 (signal transducer and activator of transcription 4)
- PPM1D (protein phosphatase, Mg2+/Mn2+ dependent 1D)
- HPRT1 (hypoxanthine phosphoribosyltransferase 1)
- ADIPOQ (adiponectin, C1Q and collagen domain containing)
- SYTL4 (synaptotagmin like 4)
- UCN3 (urocortin 3)
- MAPK8 (mitogen-activated protein kinase 8)
- GCK (glucokinase)
- GCGR (glucagon receptor)
- PRLR (prolactin receptor)
- FKBP1B (FKBP prolyl isomerase 1B)
- NNT (nicotinamide nucleotide transhydrogenase)
- SGMS1 (sphingomyelin synthase 1)
- GLUD1 (glutamate dehydrogenase 1)
- CHRM3 (cholinergic receptor muscarinic 3)
- LRP5 (LDL receptor related protein 5)
- CEACAM1 (CEA cell adhesion molecule 1)
- TRH (thyrotropin releasing hormone)
- CACNA1E (calcium voltage-gated channel subunit alpha1 E)
- MAPK14 (mitogen-activated protein kinase 14)
- LEPR (leptin receptor)
- SSTR5 (somatostatin receptor 5)
- MAPK13 (mitogen-activated protein kinase 13)
- GAL (galanin and GMAP prepropeptide)
- GPR68 (G protein-coupled receptor 68)
- ATXN2 (ataxin 2)
- MIR375 (microRNA 375)
- ADRA1B (adrenoceptor alpha 1B)
- ACE (angiotensin I converting enzyme)
- HHIP (hedgehog interacting protein)
- PRKCD (protein kinase C delta)

Set: abnormal endocrine pancreas physiology
any functional anomaly of the smaller portion of the pancreas that secretes a number of hormones into the blood stream that are produced by the cells in the islets of Langerhans (Mammalian Phenotype Ontology, MP_0010147)
Link: http://www.informatics.jax.org/searches/Phat.cgi?id=MP:0010147
